Organism: Bos taurus
Source: Gene Ontology annotations
Aspect: biological process
Evidence codes: IEA electronic annotation

Genes annotated directly (2):
- EXOSC3 (exosome component 3): involved in, IEA
- EXOSC4 (exosome component 4): involved in, IEA

Further genes annotated to more specific terms (3):
AICDA APOBEC3H CDADC1

GO term: DNA deamination
The removal of an amino group from a nucleotide base in DNA. An example is the deamination of cytosine to produce uracil.
Identifier: GO:0045006
Parent terms: is a DNA modification
Child terms with annotated genes: DNA cytosine deamination (3)
